Organism: Caenorhabditis elegans
Source: Alliance of Genome Resources disease annotations
Evidence codes: IEA electronic annotation

Associated genes (1):
- ser-1 (G-protein coupled receptors family 1 profile domain-containing protein): implicated via orthology, IEA based on Htr2a (Rno)

Further genes annotated to more specific terms (5):
csb-1, F53H4.6, mgl-2, xpf-1, daf-2

Disease: inflammatory and toxic neuropathy
A neuropathy that is caused by drug ingestion, drug or chemical abuse, or industrial chemical exposure from the workplace or the environment.
Identifier: DOID:2537
Parent terms: is a neuropathy
Child terms with annotated genes: alcoholic neuropathy (2); polyneuropathy due to drug (3)
